# RUNX3 (RUNX family transcription factor 3)

Organism: Homo sapiens
Source: ChEA3 tissue library, lymphatic
Content: genes co-expressed with the factor in samples of this tissue

Co-expressed genes (300):
RP11-686D22.10 CST7 TBX21 RTP5 FTH1P22 ZFP36L2 PIK3R1 FYN DUSP2 CCL5 ASTL BTN3A1 SYTL3 DTHD1 CD7 CNOT6L ORAI1 TNFAIP3 GZMM WNT1 RNF166 PIP4K2A ARL4C FCRL6 ZNF831
TSEN54 RP13-93L13.1 CXCR4 MATK TSC22D3 PARP8 PIK3IP1 TRAV24 KRT17P8 TRBV6-8 S1PR5 WIPF1 TRBV10-1 PTGER4 NLRP1 DIP2A CTB-127M13.1 SLA2 RASA3 NRBF2P2 TRAF1 TRAV27 KIF21B SLAMF6 SH2D2A
BTN3A3 OSBPL7 CCDC88C TRBV6-3 SPOCK2 HLA-F KLRC4 TRAV35 GZMK RP11-1094M14.8 TTC16 RNF125 PPP2R5C HCG4 PSTPIP1 FCHSD1 GZMH IGLV3-13 RASAL3 PRDM1 PCNX2 TRAV14DV4 AKNA JMJD7-PLA2G4B TRAV3
DENND1C PNMA3 CDC42SE1 MYBL1 BRD1 TRBV7-9 IGLV3-12 PITPNC1 KDM2A BICD1P1 ITPRIPL1 ADGRE5 ZFYVE28 RP11-475C16.1 SFI1 PATL2 SLC7A5 HEATR9 ATG2A EDARADD JOSD1 EMB TRIM62 SOD1P3 ITK
IL10RA COLGALT2 METRNL WNT10B PBXIP1 JUND CASP8 CCL3L3 GPRIN3 TAGAP LPIN2 SLFN14 TRBV7-6 AGAP2 MED15 FOXD2 CALY ATP1A3 UBASH3A VAMP2 MLLT6 TRAV25 SUN2 ABHD17A CD5
MAGEE1 PBX4 PDE3B ANKRD13D PDZD4 PACS1 TRAV6 CRTAM CYTH1 STX16-NPEPL1 DEF6 ZDHHC20P1 SARAF DGKZ RP11-114H7.1 CNNM3 TRAPPC10 RINL NLRC5 NTNG2 RNF44 GPR155 SIGIRR TRGV10 CD8A
DRD3 CRTC2 HSPE1P18 TNFSF9 GIPR CD6 ZAP70 P2RY8 HECA TATDN2 CRYBG1 EOMES ARHGEF1 TRAV29DV5 RP11-779O18.2 MECP2 CDKN1B HNRNPA3P2 ZBTB40 ZNF276 TPT1P7 PLCXD2 MADD TRAV1-2 IL7R
CORO7 MRPL10 TRAV10 RASA4CP TTC22 IL17C ETS1 IFFO2 FAM78A SIGLEC18P SMAD7 NSMCE3 GFI1 SNAI3 CLDND2 AC093162.5 TRAV17 BICDL1 TRAV19 NLRP3 NTN5 DUSP8 RORA SIDT1 PHF1
ZDHHC18 IRAK4 PHF12 AC004985.12 KAT2B USP36 BRD2 KHNYN DOC2GP AOAH PYHIN1 RP11-274B21.4 TRERF1 DNAH1 RGS1 RNF19A YPEL1 MVB12B RBL2 ZNF394 KIR2DS3 VDAC2P2 FMNL1 FAM131B IQGAP2
STAT5A VPS37B TRAV20 KANSL3 PPP1R15B TRBV25-1 HCG4P11 SOCS1 TRIM66 NLRC3 NELL2 GPR132 PLCH2 ZNF80 BTN2A1 SIK3 CBX3P2 ATG16L1 EEIG1 C11orf21 BICRAL CLIP4 TRMO RPS2P24 TATDN2P2
AC006449.1 AC006449.2 AREG STK10 RP1-130L23.1 PIANP TRAV12-2 C2CD2L AUTS2 TMEM71 SRSF7 LAG3 TRAV12-3 CLK1 DGKQ C4orf50 ZNF548 CDHR1 TC2N PPP2R2B PDCD1 GRM2 ERN1 GML PFKFB3
ARHGAP45 HCG4P5 TGFB1 TRAV4 ITGAL TRBV2 RP11-335F8.2 TRBV10-2 ACSS1 CC2D1B SEMA4D POLG SPMIP8 JAK3 TMEM63A KB-1572G7.5 LIME1 DIAPH1 RP11-261C10.7 RASSF1 SYNGAP1 TERF2IP CACNA2D2 FGFBP2 RP11-641C17.2
